# autosomal dominant intellectual developmental disorder 22

Organism: Homo sapiens
Source: Rat Genome Database disease ontology annotations
Evidence codes: IAGP association of genotype and phenotype

An autosomal dominant intellectual developmental disorder that has material basis in an autosomal dominant mutation of the ZBTB18 gene on chromosome 1q44.

Genes annotated directly (1):
- ZBTB18 (zinc finger and BTB domain containing 18): IAGP from ClinVar; IAGP from OMIM; IAGP from ClinVar PMID:24193349; 4 more

Identifier: DOID:0070052
Synonyms: autosomal dominant mental retardation 22; autosomal dominant non-syndromic intellectual disability 22; intellectual disability, autosomal dominant 22; MRD22
Parent terms: is a autosomal dominant intellectual developmental disorder; is a chromosomal deletion syndrome; is a Multiple Abnormalities
